Organism: Homo sapiens
Source: Rat Genome Database disease ontology annotations
Evidence codes: IAGP association of genotype and phenotype

Genes annotated directly (1):
- BHLHE41 (basic helix-loop-helix family member e41): IAGP from OMIM

Disease: Familial Natural Short Sleep 1
Identifier: DOID:9007173
Synonyms: BHLHE41-RELATED CONDITION; FNSS1
Parent terms: is a Short Sleep
